Organism: Candida tropicalis MYA-3404
Source: Gene Ontology annotations
Aspect: biological process
Evidence codes: IEA electronic annotation

Genes annotated directly (1):
- PDE1 (3',5'-cyclic-nucleotide phosphodiesterase PDE1): acts upstream of or within, IEA

GO term: cAMP catabolic process
The chemical reactions and pathways resulting in the breakdown of the nucleotide cAMP (cyclic AMP, adenosine 3',5'-cyclophosphate).
Identifier: GO:0006198
Synonyms: 3',5' cAMP catabolic process; 3',5' cAMP catabolism; 3',5'-cAMP catabolic process; 3',5'-cAMP catabolism; adenosine 3',5'-cyclophosphate catabolic process; adenosine 3',5'-cyclophosphate catabolism
Parent terms: is a purine ribonucleotide catabolic process; is a cyclic nucleotide catabolic process; is a cAMP metabolic process
